astroblastoma
Rattus norvegicus, Alliance of Genome Resources disease annotations

A malignant astrocytoma that is characterized by tumor cells with characteristics suggestive of an astrocytic origin (positive for GFAP), arranged perivascularly.

Identifier: DOID:7305
Synonyms: astroblastomas; ependymoastrocytoma; ependymoastrocytomas; neuroepithelial neoplasm; neuroepithelial neoplasms; neuroepithelial tumor
Parent terms: is a neuroectodermal tumor; is a malignant astrocytoma; is a Glandular and Epithelial Neoplasms
Child terms with annotated genes: retinoblastoma (10); Primitive Neuroectodermal Tumors (58)
Evidence codes: IEA electronic annotation

Associated genes (2):
- Mir542 (microRNA 542): marker via orthology, IEA based on MIR542 (Hsa)
- Pik3r1 (phosphoinositide-3-kinase regulatory subunit 1): marker via orthology, IEA based on PIK3R1 (Hsa) | implicated via orthology, IEA based on PIK3R1 (Hsa)

Further genes annotated to more specific terms (68):
- Cd55 (CD55 molecule (Cromer blood group))
- Gstm1 (glutathione S-transferase mu 1)
- Ltk (leukocyte receptor tyrosine kinase)
- Ifng (interferon gamma)
- Pecam1 (platelet and endothelial cell adhesion molecule 1)
- Cdk6 (cyclin-dependent kinase 6)
- Smo (smoothened, frizzled class receptor)
- Snrpe (small nuclear ribonucleoprotein polypeptide E)
- Mtfp1 (mitochondrial fission process 1)
- Hif1a (hypoxia inducible factor 1 subunit alpha)
- Gas7 (growth arrest specific 7)
- Lin28b (lin-28 RNA binding posttranscriptional regulator B)
- Ddx3y (DEAD box helicase 3, Y-linked)
- Kdm4b (lysine demethylase 4B)
- Tp53 (tumor protein p53)
- Brca2 (BRCA2, DNA repair associated)
- Mycn (MYCN proto-oncogene, bHLH transcription factor)
- Snrpepl2 (small nuclear ribonucleoprotein polypeptide E like 2)
- Nkain2 (sodium/potassium transporting ATPase interacting 2)
- Ifnb1 (interferon beta 1)
- Pramef12 (PRAME family member 12)
- Nsd1 (nuclear receptor binding SET domain protein 1)
- Llgl2 (LLGL scribble cell polarity complex component 2)
- Elp1 (elongator acetyltransferase complex subunit 1)
- Nme1 (NME/NM23 nucleoside diphosphate kinase 1)
- Fas (Fas cell surface death receptor)
- Chaf1a (chromatin assembly factor 1 subunit A)
- Mgmt (O-6-methylguanine-DNA methyltransferase)
- Kdm4c (lysine demethylase 4C)
- Ntrk1 (neurotrophic receptor tyrosine kinase 1)
- Pdgfra (platelet derived growth factor receptor alpha)
- Pramex1 (PRAME like, X-linked 1)
- Snrpel1 (small nuclear ribonucleoprotein polypeptide E like 1)
- Ptch1 (patched 1)
- Serpinf1 (serpin family F member 1)
- Cdkn2b (cyclin-dependent kinase inhibitor 2B)
- Scnn1a (sodium channel epithelial 1 subunit alpha)
- Gstt1 (glutathione S-transferase theta 1)
- Sncg (synuclein, gamma)
- Gpr161 (G protein-coupled receptor 161)
- Nf1 (neurofibromin 1)
- Ddx3 (DEAD-box helicase 3)
- Alkal1 (ALK and LTK ligand 1)
- Cadm2 (cell adhesion molecule 2)
- Rb1 (RB transcriptional corepressor 1)
- Alkal2 (ALK and LTK ligand 2)
- Mtr (5-methyltetrahydrofolate-homocysteine methyltransferase)
- Phox2b (paired-like homeobox 2b)
- Sufu (SUFU negative regulator of hedgehog signaling)
- Mir182 (microRNA 182)
- Tsc2 (TSC complex subunit 2)
- Gstm2 (glutathione S-transferase mu 2)
- Alk (ALK receptor tyrosine kinase)
- Kdm1b (lysine demethylase 1B)
- Llgl1 (LLGL scribble cell polarity complex component 1)
- Apc (APC regulator of WNT signaling pathway)
- Ptch2 (patched 2)
- Mycs (myc-like oncogene, s-myc protein)
- Arid1a (AT-rich interaction domain 1A)
- Alox5ap (arachidonate 5-lipoxygenase activating protein)
- Kif1b (kinesin family member 1B)
- Nodal (nodal growth differentiation factor)
- Tp73 (tumor protein p73)
- Ddx3x (DEAD-box helicase 3, X-linked)
- Cdkn2a (cyclin-dependent kinase inhibitor 2A)
- Arid1b (AT-rich interaction domain 1B)
- Igf1r (insulin-like growth factor 1 receptor)
- Ctnnb1 (catenin beta 1)
